# MP_INCREASED_WHITE_ADIPOSE_TISSUE_AMOUNT

Organism: Mus musculus
Source: MSigDB 2026.2.Mm, Mammalian Phenotype Ontology

increased quantity of fat-storing cells/tissue

Members (48):
- Prdx3 (peroxiredoxin 3)
- Kdm3a (lysine (K)-specific demethylase 3A)
- Fen1 (flap structure specific endonuclease 1)
- Htr2c (5-hydroxytryptamine (serotonin) receptor 2C)
- Pik3c2a (phosphatidylinositol-4-phosphate 3-kinase catalytic subunit type 2 alpha)
- Lcn2 (lipocalin 2)
- Ghr (growth hormone receptor)
- Gnas (GNAS complex locus)
- Aida (axin interactor, dorsalization associated)
- Ncor2 (nuclear receptor co-repressor 2)
- Sim1 (single-minded family bHLH transcription factor 1)
- Ces1d (carboxylesterase 1D)
- Gh (growth hormone)
- Fgl1 (fibrinogen-like protein 1)
- Prlh (prolactin releasing hormone)
- Otp (orthopedia homeobox)
- Gprc6a (G protein-coupled receptor, family C, group 6, member A)
- Pnpla2 (patatin-like phospholipase domain containing 2)
- Gdf15 (growth differentiation factor 15)
- Snap25 (synaptosomal-associated protein 25)
- Esr1 (estrogen receptor 1 (alpha))
- Ankrd26 (ankyrin repeat domain 26)
- Phf6 (PHD finger protein 6)
- Ffar4 (free fatty acid receptor 4)
- Rai1 (retinoic acid induced 1)
- Hrh1 (histamine receptor H1)
- Nos3 (nitric oxide synthase 3, endothelial cell)
- Pyy (peptide YY)
- Vegfb (vascular endothelial growth factor B)
- Npffr2 (neuropeptide FF receptor 2)
- Pcsk1 (proprotein convertase subtilisin/kexin type 1)
- Brs3 (bombesin-like receptor 3)
- Lep (leptin)
- Crtc1 (CREB regulated transcription coactivator 1)
- Tbc1d1 (TBC1 domain family, member 1)
- Il11 (interleukin 11)
- Apoc3 (apolipoprotein C-III)
- Il18 (interleukin 18)
- Fgf21 (fibroblast growth factor 21)
- Dnajb4 (DnaJ heat shock protein family (Hsp40) member B4)
- Lztfl1 (leucine zipper transcription factor-like 1)
- Alms1 (ALMS1, centrosome and basal body associated)
- Akr1b7 (aldo-keto reductase family 1, member B7)
- Gpr45 (G protein-coupled receptor 45)
- Hdc (histidine decarboxylase)
- Adipor1 (adiponectin receptor 1)
- Npy6r (neuropeptide Y receptor Y6)
- Ntsr1 (neurotensin receptor 1)

Exact source: MP:0000008
